Disease: central nervous system disease
Species: Xenopus tropicalis
Database: Alliance of Genome Resources disease annotations
Description: A nervous system disease that affects either the spinal cord (myelopathy) or brain (encephalopathy) of the central nervous system.
Identifier: DOID:331
Synonyms: central nervous system diseases; central nervous system disorder; CNS Disease; CNS disorder
Parent terms: is a nervous system disease
Child terms with annotated genes: autoimmune disease of central nervous system (156); endocrine-cerebro-osteodysplasia syndrome (1); hyperekplexia (9); renal cysts and diabetes syndrome (1); hemiplegia (2); ocular motility disease (78); quadriplegia (2); neurodegenerative disease (2063); spinal cord disease (673); movement disease (829); paraplegia (136); encephalomyelitis (127); Central Nervous System Infections (123); Central Nervous System Neoplasms (396); brain disease (4109); meningitis (50)
Further genes annotated only to more specific terms: 4699
Evidence codes: IEA electronic annotation

Associated genes (20):
- aco2 (aconitase 2): implicated via orthology, IEA based on ACO1 (Sce)
- gria1 (glutamate receptor, ionotropic, AMPA 1): implicated via orthology, IEA based on GluRIA (Dme)
- gria2 (glutamate receptor, ionotropic, AMPA 2): implicated via orthology, IEA based on GluRIA (Dme)
- gria3 (glutamate receptor, ionotropic, AMPA 3): implicated via orthology, IEA based on GluRIA (Dme)
- gria4 (glutamate receptor, ionotropic, AMPA 4): implicated via orthology, IEA based on GluRIA (Dme)
- hgf (hepatocyte growth factor): marker via orthology, IEA based on HGF (Hsa)
- il6 (interleukin 6): marker via orthology, IEA based on IL6 (Hsa)
- irf2bp2 (interferon regulatory factor 2 binding protein 2): implicated via orthology, IEA based on Pits (Dme)
- irf2bpl (interferon regulatory factor 2 binding protein-like): implicated via orthology, IEA based on Pits (Dme)
- mecp2 (methyl-CpG binding protein 2): implicated via orthology, IEA based on MECP2 (Hsa)
- pdcd10 (programmed cell death 10): implicated via orthology, IEA based on PDCD10 (Hsa)
- smarca1 (SNF2 related chromatin remodeling ATPase 1): implicated via orthology, IEA based on Iswi (Dme)
- smarca5 (SNF2 related chromatin remodeling ATPase 5): implicated via orthology, IEA based on Iswi (Dme)
- sod2 (superoxide dismutase 2): implicated via orthology, IEA based on SOD2 (Hsa)
- taok1 (TAO kinase 1): implicated via orthology, IEA based on Tao (Dme)
- taok2 (TAO kinase 2): implicated via orthology, IEA based on Tao (Dme)
- taok3 (TAO kinase 3): implicated via orthology, IEA based on Tao (Dme)
- tmem63a (transmembrane protein 63A): implicated via orthology, IEA based on Tmem63 (Dme)
- tmem63b (transmembrane protein 63B): implicated via orthology, IEA based on Tmem63 (Dme)
- tmem63c (transmembrane protein 63C): implicated via orthology, IEA based on Tmem63 (Dme)
